protein kinase C signaling (GO:0070528)
Homo sapiens, miEAA, GO Annotations indirect mature

microRNAs (111):
hsa-let-7a-5p, hsa-let-7b-5p, hsa-let-7c-5p, hsa-let-7d-5p, hsa-let-7e-5p, hsa-let-7f-5p, hsa-let-7g-5p, hsa-let-7i-5p, hsa-miR-106a-5p, hsa-miR-106b-5p, hsa-miR-1236-5p, hsa-miR-124-3p, hsa-miR-1250-3p, hsa-miR-1343-5p, hsa-miR-143-3p, hsa-miR-146b-3p, hsa-miR-153-5p, hsa-miR-17-5p, hsa-miR-182-5p, hsa-miR-183-3p, hsa-miR-184, hsa-miR-1909-3p, hsa-miR-20a-5p, hsa-miR-20b-5p, hsa-miR-2114-5p,
hsa-miR-214-3p, hsa-miR-26b-5p, hsa-miR-29b-3p, hsa-miR-3122, hsa-miR-3125, hsa-miR-3127-3p, hsa-miR-3153, hsa-miR-3160-3p, hsa-miR-3179, hsa-miR-3180-5p, hsa-miR-3202, hsa-miR-320a-3p, hsa-miR-335-5p, hsa-miR-363-5p, hsa-miR-3689d, hsa-miR-3916, hsa-miR-3923, hsa-miR-3927-3p, hsa-miR-4300, hsa-miR-4436a, hsa-miR-4451, hsa-miR-4452, hsa-miR-4458, hsa-miR-4500, hsa-miR-4533,
hsa-miR-4537, hsa-miR-4640-3p, hsa-miR-4640-5p, hsa-miR-4659a-3p, hsa-miR-4659b-3p, hsa-miR-4716-3p, hsa-miR-4726-5p, hsa-miR-4747-5p, hsa-miR-4765, hsa-miR-4770, hsa-miR-484, hsa-miR-485-5p, hsa-miR-488-3p, hsa-miR-5000-3p, hsa-miR-506-3p, hsa-miR-5196-5p, hsa-miR-519a-3p, hsa-miR-519b-3p, hsa-miR-519c-3p, hsa-miR-519d-3p, hsa-miR-520a-5p, hsa-miR-525-5p, hsa-miR-526b-3p, hsa-miR-544a, hsa-miR-5588-3p,
hsa-miR-5591-5p, hsa-miR-5681a, hsa-miR-5696, hsa-miR-579-3p, hsa-miR-6079, hsa-miR-6088, hsa-miR-6090, hsa-miR-6132, hsa-miR-625-5p, hsa-miR-664b-3p, hsa-miR-6722-3p, hsa-miR-6726-5p, hsa-miR-6730-5p, hsa-miR-6733-5p, hsa-miR-6739-5p, hsa-miR-6745, hsa-miR-6756-3p, hsa-miR-6758-5p, hsa-miR-6794-5p, hsa-miR-6809-5p, hsa-miR-6827-5p, hsa-miR-6831-5p, hsa-miR-6832-5p, hsa-miR-6836-5p, hsa-miR-6851-5p,
hsa-miR-6856-5p, hsa-miR-6859-5p, hsa-miR-6875-3p, hsa-miR-6880-5p, hsa-miR-6895-5p, hsa-miR-7847-3p, hsa-miR-8077, hsa-miR-920, hsa-miR-93-5p, hsa-miR-939-5p, hsa-miR-98-5p
